Organism: Homo sapiens
Source: ChEA3, ENCODE ChIP-seq library
Content: genes bound by the factor in one ENCODE ChIP-seq experiment

Putative targets (1818):
FCHSD2, CCDC87, RPL36AL, MCUR1, IL23A, JAK3, AGL, NANP, ZC3HC1, FYTTD1, NIPAL3, ECI1, TNFAIP3, KIF18A, PTS, DHFR, PGBD4, HEATR5B, ACBD6, IBTK, POU2AF1, ELP3, MRFAP1, SYS1, GEM,
DRAM2, NMT1, WDR82, PPIH, LIG4, BRF2, ZBTB1, ATP2C1, POLRMT, DDX59, GANAB, ADSS2, POC1A, BBS1, TIMM17A, RBM14-RBM4, DHX35, SNF8, TMEM184C, RNF7, POLR2J4, ORC3, TMTC2, TBCB, MBD2,
DCAF16, TMEM102, USP8, GGCT, DLG4, UBXN1, ZNF227, TMEM219, SLC30A5, CIITA, SLC9B1, DHX40, POU2F2, AP3B1, IFNAR1, DCAKD, IVNS1ABP, BANF1, TRIP4, CCT4, TMX3, UBE2F, SBNO2, BET1L, ARL2-SNX15,
ABCC5, ZNF575, SNHG9, LRRC27, RAB11A, POLK, ZNF184, BLM, TMEM59, BLOC1S5, ATOX1, ZW10, CWF19L1, KATNA1, MUTYH, MANBA, CLEC2D, ELMOD3, TM7SF3, RAD51D, ZFC3H1, SLC35B3, SAE1, NAPA, ZNF37A,
ITGB3BP, NABP1, RSBN1, ARF4, INTS5, KIAA1328, ZNF527, RPLP1, RIC8B, SMIM26, SEMA6A, POLH, DXO, RRN3, NKIRAS2, CHCHD3, TARS2, VCF2, ATF4, THSD1P1, ZWILCH, TRIM35, CNPY4, SLC7A6, NIT1,
SSR3, PTRH2, SQOR, NABP2, FDX2, CEP20, DNAJC27-AS1, MACC1, CSGALNACT2, URGCP, WDFY2, MRPL2, SLC35B2, STAT2, GLOD4, CRIP3, EXO5, INO80D, PGM2, SLC16A9, RILPL2, KIF18B, ZNF749, MAF1, CALU,
RPL18A, EIF3E, RBM27, TDRKH, SETDB2, DNAJC27, TEX22, ALKBH3, CSNK1A1, WDR83OS, SUCLG1, ZFPL1, WDR89, ABHD8, SDR39U1, MAN2B1, ZCCHC17, MCRS1, ZFHX2, EMG1, CTNNBL1, DEGS1, GNGT2, RPS11, PITPNB,
TAPBPL, LY9, EIF2B1, EOMES, EEF1B2, GTF3C5, IRAG1-AS1, RPRD1A, NXF1, APOO, LTV1, USE1, TTI1, SNAPC3, AURKB, ENOX2, BLOC1S2, SLC25A46, DHTKD1, RBM7, SUPT5H, ATP5MF, TIMMDC1, RTN4, LRRC58,
MIR1207, MED27, POLA2, AFTPH, ZC3H10, IPO4, ANKRD10, INTS1, U2AF1L4, ZDHHC20, PTPN4, VPS4B, LPCAT3, RRP1B, SIRT2, CDC25A, NUDT21, BLOC1S4, TMEM128, GPATCH8, DNAI7, PEX16, POLDIP3, TMEM198B, CLEC17A,
SNRPA1, LMAN1, CPSF2, NCKIPSD, RRP1, MIMS1, NSUN3, EIF1B, PIF1, H2AX, MYLK-AS1, HMSD, UTP23, FIG4, PHB1, PARN, RPA2, DLST, HYCC1, P2RY8, ARF1, PLOD1, FXR1, ANKRD26, PA2G4,
IFI6, TFB2M, ZNF566, STX4, ANAPC10, DGKH, THYN1, GHDC, ICAM4, PANK3, UIMC1, SAYSD1, SRGN, RABGGTA, ANTKMT, ESCO1, ACTR2, SPG21, USP45, LARS1, FBXO9, CBX5, AFF3, SARAF, TFCP2,
CCDC57, EIPR1, TESPA1, DHX34, GTF2B, DEPDC4, UXS1, BIN3, ADGRG5, RANBP3, YJU2B, MINDY1, MRPL43, RPIA, IER3, TM9SF1, UQCRH, ERCC5, WDPCP, ZSCAN9, DELE1, SNORD49B, EIF2D, XTBD1, SYS1-DBNDD2,
RAB20, HLA-DQA1, C2CD3, MAPK14, ARL3, HAGH, ELP1, LPXN, TBCE, RPS6KB2, EBI3, PSMG3-AS1, TTK, ATP6V1H, MB21D2, TMEM91, DNASE2, BCAS4, METTL21A, RPAP2, MAVS, CDCA5, ANAPC1, FOXRED1, GOLPH3L,
OASL, CDC123, FOXM1, DZIP3, DLAT, WASL, GAK, ZNF350, SMARCC1, BAZ1B, DDX47, CIAO3, RPL30, TUFM, SLC37A2, CNDP2, IFT38, MRPL38, DPH5, GSTO2, PGAP2, PRPF39, SAR1B, FUT4, ZNF79,
DDX21, SEC61G, XPO5, CCS, TPR, DNAJB9, TERF2IP, COA5, CCDC85B, WDR83, PPIL1, MRPS9, PPP1R2, EIF4G2, ULK4, RPL37A, CRLF3, GCNT1, TRAPPC2, M6PR, PIP4K2C, OGFOD2, CITED2, HIF1AN, PMAIP1,
ZMPSTE24, NSUN6, TRIAP1, SLC30A6, FAM149B1, CCDC163, LIN7C, ZNF815P, AAGAB, TYW2, HSF2BP, PAK4, IGHMBP2, AURKA, FAU, RNASEH1, GIN1, TMEM170A, NOL7, PRDX5, ZNF653, INTS6L, DOLK, CDK7, MRPS15,
UCKL1, PTDSS2, ECH1, KBTBD4, VTA1, UBL5, LARS2, AK9, EEF2, GINS1, TBCCD1, SEMA7A, RMND1, TMEM214, CHCHD1, UBR2, ZNF420, DESI2, GTPBP4, CCDC107, NCOA5, POLR3K, NPM1, ADH5, NPHP4,
PCM1, SHARPIN, SF3B1, PIGN, TRAPPC4, CSRP2, DPM1, SETDB1, NECAP1, RAD23A, IL15, BLOC1S1, SRSF6, ANKRD39, RNASEH1-DT, ANKRD49, MRM3, CYLD, CYP51A1, DNAJC10, GTF2H3, DANCR, SRP9, GRAMD1C, TNFAIP8,
SNHG5, TAF13, CDK12, CALR3, NOLC1, GOPC, FBXL9P, ZNF266, TGFB1, JRKL, SLC29A1, HARS1, PRPF18, RIDA, KDM5C, YBEY, SLC1A4, SF3A3, TMEM131, ACCS, FLT3LG, SF3B2, SNHG1, ACBD3, GPR180,
BZW1, PCBP1, CSF1, LEKR1, SMARCD2, CDC40, DMAC2, MOB1A, TEFM, APOBEC3C, TRMT61B, SNX3, TMEM53, CEP76, MTG2, CD48, MAP3K8, PMS1, ERAP1, GPAM, B3GAT3, AGO3, TRNAU1AP, NXPE3, NUDT19,
XRRA1, RPS27, OXNAD1, CIP2A, ZBTB40, KCTD21, RPP40, THAP9, MCOLN1, THAP2, ATP5F1B, WDR73, ALKBH2, FAM174A, NDUFA9, SPPL2A, PTGES3, CNTROB, UBE2I, AKIRIN1, MIR1539, ANKRD12, DDX51, SOCS5, PRKRIP1,
PSMD13, ZFP69B, ZSCAN12, SEC61B, DBF4, OSGEP, STK17A, KDM4C, DNAJB1, FIZ1, CCDC82, PET117, RPL14, FBXO4, TYW5, USO1, WDR48, KSR1, ZNF335, ZNF569, FEM1B, RPRD1B, SMG7-AS1, RPS26, ORC1,
CD79B, MED22, ZNF337, LETM1, OGFOD1, MTMR14, RPL41, RPL3, EIF2B3, THAP7-AS1, UBE4A, TCEA1, ZNF92, MLKL, TTLL4, CENPU, ICAM2, SELENOW, BECN1, PDCD2L, IPO7, RAB1A, RGS5, NF2, PRIM2,
PLAGL1, USP35, KDM3B, TM2D2, IKBKB, ZMAT3, AASDH, ZBTB37, PDCL3, ZNF225, AP2A2, SNIP1, FDPS, ADO, TICAM1, GUF1, VAMP4, PUF60, RPL23A, RAB5C, TMEM14B, ATG4C, VPS13B, ACOX1, RRS1,
CDC25B, ALG14, YAE1, RPS29, H2AZ2, ZC3H15, THAP7, PJA2, COX8A, FBXO31, RARS1, APBA3, ZRANB2, STRIP1, ZBP1, CHRNA6, PSMB5, DPP3, CD74, RECQL, DNM1L, PPP1R15B, PPP2R1A, HSPH1, CLNK,
MTHFD2, POT1, WDR31, ASB6, ZNF133, JAK2, BAX, RIOK1, ZBTB4, TMEM39A, MAP1LC3B2, BTD, ADK, SNAPC2, ING3, TMEM115, ORC5, NUP214, PPA1, NOP58, RFX5, SGF29, FBXL8, TCTA, GOLT1A,
HNRNPF, DTWD1, MITD1, CHRAC1, CCAR1, CWF19L2, EDC4, HBS1L, GCDH, NFKB1, NDUFA3, MSL2, ZNF568, URM1, PFDN5, TSFM, TOMM22, RGS14, ATP5MF-PTCD1, CDKN1B, USP19, DNTTIP1, RGL1, TSPAN31, FBXW8,
SIAH2, ZNF805, RPS8, CES2, SUMF1, UTP25, SNHG7, DGAT1, RARS2, UBXN4, WDR5B, NXT1, GATB, MYO6, ZNF816-ZNF321P, STK16, KTI12, MBD4, SLTM, EIF3A, KLHL8, ZSWIM1, PNISR, SNRPD3, ZNF226,
MRPL24, TIPARP, YJU2, ZNF829, RPP30, FAM111A, CEP83, NIBAN3, ARMC9, ANKRA2, SLC2A1, ZNF763, MED18, ZCCHC3, KAT5, SENP7, NEMP1, AAMP, TIMM22, TMEM168, WASHC4, RNASEK, XPC, GEMIN8, ARPP19,
IPO13, SOD1, FKBPL, NCF4, AAAS, MRPL39, ZNF419, ZNF277, NUFIP1, MFN2, ZNF780A, PCNA-AS1, DPH3, ASNS, ARL5A, SLC50A1, ATP6V1E1, AMZ2, VMP1, NMD3, FTCDNL1, INTS12, EXOSC3, ARL2, CUTA,
ASB7, DENR, ELOC, PSMD9, KAT7, TMED9, ZNF791, TRAF4, MTDH, FGGY, GLT8D1, PRP4K, DFFA, SCARNA2, CCT3, TIMM13, PDHB, NIF3L1, TARS1, GYS1, KHDRBS1, OFD1, WRAP73, FDXR, DDX50,
RRP8, FCMR, SCAF11, CIAO2B, GALNT6, NDUFAB1, ODC1, NDUFA7, DUS1L, PDS5B, TCEANC, RNU11, TOMM7, SRSF1, RSF1, ZBTB32, GGH, ATG2B, ABHD12, SLC35F5, RAD52, FUS, SPI1, SKIC3, TMEM33,
GNB1, GTF3A, DCP2, RIPK2, RNF141, LIAS, PMVK, ATP5IF1, RPTOR, CAPNS1, ZNF724, NDUFA13, CSKMT, PPP3CC, CFL1P1, ZNF544, CCDC121, INCENP, FRYL, SART1, TYMP, NFAT5, ITGAL, AHCYL1, SWT1,
IRAK1BP1, TBC1D7, LTN1, MED23, DIAPH3, WDR75, AZI2, GP1BA, COPB2, LNP1, PALS1, SYF2, MRPS11, XRN1, AARS2, HAUS6, BLOC1S5-TXNDC5, EEF1G, NDUFB3, UBAC2-AS1, SURF6, TMEM14C, TNFRSF13B, UGGT1, TRAIP,
SASS6, HNRNPA1L2, ZFAND6, NUDT16, CTR9, PSIP1, ERLIN1, RPL7L1, EBLN3P, SUGT1, TIPIN, LSR, RPL23, MAK16, RPL13, G6PC3, IRAK4, MRPL32, FAM32A, FAHD1, MRPS33, TNFRSF21, PAFAH1B3, CARS1, KIAA1143,
STK4, TMEM68, IL2RB, TIGD4, ACSF3, LETM2, PDE4A, CGAS, SP2, TMEM60, STAT6, RWDD2B, CYB561A3, MIR4513, ZNF816, LENG9, CLCN6, ZFYVE1, HDLBP, SUGP1, METTL16, MRPS27, CETN3, MLLT11, ZSCAN21,
COPZ1, CTNNB1, MIR564, ERO1B, CLPB, YIF1B, UBE2D4, SLC25A44, POR, STK17B, NDUFB1, KIF11, VPS28, DTYMK, NDUFA12, CAMTA2, CAMLG, ZNF317, DECR1, ZNF230, GBF1, RELT, VPS26A, ISG15, RIF1,
ZNF607, NME1, PARP3, SKA1, METTL14, PPCS, ZNF25, NUP88, EXOSC1, SIRT6, RAB8A, PIP5K1A, RETSAT, TNFRSF14, SLC39A9, CYP2U1, RND1, GGCX, EPN1, NFYB, FBXO48, ZNF670-ZNF695, PANK4, RPUSD3, POLR1E,
TMEM42, ZNF696, PAK1IP1, ANP32E, DNAJC25, MRPS31, GUK1, DDB2, TATDN3, GCSAM, RHEBL1, GSTCD, HMGXB4, WDR24, RAD51AP1, NUP54, NOL8, RBSN, EMC9, EID2, MASTL, TLL2, TINF2, NOC4L, NUDT9,
UQCRC1, NAXE, GNPTG, CYB5R4, GSTP1, PHB2, PLEK, WFDC3, DIMT1, SS18, RNF207, RINT1, NEURL2, G3BP1, HSCB, DBT, EGOT, TNPO2, TAF4B, BUD31, EEF1A1, PRPF38B, ATP6V1F, CD46, RAB38,
ZNF37BP, MCM3, SPAG16, CHAC1, ALG8, ZNF417, DDX54, CCL5, EAF2, ENDOG, DYNLT2B, MSMO1, MCCC2, AUP1, CCDC28A, NOSIP, RBM17, FTO, ERCC3, RAB3GAP2, PTRHD1, CGRRF1, AURKAIP1, MKRN2, FADD,
MIR3175, GOLGA1, SMCHD1, SNRPE, GART, CBLL1, TRIM13, KIF20B, NDUFV1, SNHG3, NUP205, MIOS, CEP192, CDC42SE1, APTX, SRRM1, DARS2, SEC62, HNF1B, ZNF132, NOP53, GALNS, TXNL4A, HMGXB3, IFITM1,
DCDC1, GLB1L, ACBD5, SPECC1L, MRM2, AFG2B, NARS1, DNAJC24, UMPS, RBM25, KNTC1, ZNF771, XRCC6, CKAP5, SKA3, UBAP2L, DPH1, DNAJC7, PSMG3, CHCHD4, NMI, ZNF143, PIGY, MRPL44, SNHG8,
CYB561D2, ZNF554, MIR3655, LZTR1, CDKN2AIP, ZNF770, MRPL20, NDUFB10, USP39, H2AC25, BATF, NCSTN, PCGF1, ZNF490, RSU1, CLCN3, SLC19A2, PIK3R3, LAMTOR1, INO80B-WBP1, TBL3, INTS3, ZSCAN22, NFXL1, FARSB,
LYRM4, EMC2, DPY19L3, NDUFA11, PIGV, RAB14, APC, PRPF31, GLCCI1, DCTPP1, PKM, LATS1, TICAM2, SRRM2, DHX8, ACLY, SP3, TDP2, GATM, DIPK1A, H2AC20, RAB18, TRAPPC8, ERCC4, RAD9A,
NDUFAF1, NOCT, STX16, GTPBP10, EIF4A1, RPF2, VPS50, TMEM203, STRADA, TMEM167B, PUDP, KLC4, WDR6, STX16-NPEPL1, APBB3, ATF1, ACOX3, ATP10D, COPS2, COPE, USP1, LRRC40, RBM14, SLX9, FARSA,
DHX30, BNIP3L, SSU72, SCNM1, ABHD5, CENPC, HELQ, KATNIP, EFCAB7, MIR3190, TRMT1L, ZDHHC5, NUF2, PPP1R12B, GON4L, PRKAB2, MRTO4, PLIN2, POP4, ACAD10, NSUN5, CENPO, EIF2A, HAUS5, H2AC17,
MRPL1, AP2S1, DRAP1, ZNF235, CCDC86, HAX1, CDC14A, KCTD5, ALKBH4, SLC15A4, MAP2K2, MDN1, MS4A1, CCR1, RNF121, RAC2, SNRPA, COQ10B, DDX60L, INO80B, ZNF594, ZBED11, IL12A, GTF2H1, ANAPC16,
HARS2, ANKRD16, H2BC7, POP1, CCDC159, ZNF576, THAP11, CMC1, ZSCAN32, TXLNB, ELAC2, FGFR1OP2, MID1IP1, NOTCH2NLA, RPL34, NUDT6, RPS3A, ATP5MC1, IFRD2, EIF2AK4, PSMA2, DIP2B, UBA2, PHRF1, APEX1,
KLHDC3, UBE2E2, SFXN4, MIR3191, MIR4322, UBE2C, SLC39A8, MIR4453, TOGARAM1, SMUG1, GINS4, TRAF2, METAP1D, CCDC7, MON1B, TCTN3, ENPP4, RNF167, EFR3A, MTHFR, TLE3, ST13, ANXA6, SEL1L, TUT1,
PIGK, LAGE3, ZNF408, REXO4, MRPS12, CCT6A, MALT1, MMAB, PPP1R21, MTERF1, NGRN, EPHB1, NDUFB7, RELB, RBM8A, TRADD, SEC11C, TMEM222, KHDRBS2, FAM167A, RRP15, ERP44, GATAD1, GBA1LP, S100A13,
ADPRS, PFDN2, DROSHA, FASTK, MICOS10, MARCHF5, GBA1, CD70, LRR1, NELFA, NUDT1, ZFP36, ABHD13, NOB1, SF3B5, CAHM, GADD45A, KBTBD6, FBXO24, GPAT4, ZKSCAN1, CCT8, FAM120B, ATP6V1G1, TMED1,
ME1, ATE1, RSL1D1, TMSB10, CFL2, UBE2F-SCLY, YIPF2, DNAJC17, IQCH, CD274, HILPDA, OS9, DDX11L2, MARCHF3, PRKCD, CIAO2A, PCYT1A, CMTR1, CLP1, APIP, HNRNPUL1, ATF6, SRSF11, ZNF271P, OVCA2,
SLC39A1, TMSB4X, MIR4710, CKS1B, KDM5A, PGPEP1, TGS1, ABRAXAS1, NOL11, DDHD1, NAGK, RNF41, MIR4479, RAD54L, MOB3A, HIF1A, IFT56, CTDSPL2, ETFRF1, NR1H2, APRT, AKR1B15, CDK16, STAT1, KCTD11,
HEXA, DYNC2I2, MBD5, CSTF1, DNAJC16, PACC1, ESPL1, SRRT, NOC3L, EIF3G, TMEM183BP, PMS2, EIF4A2, ICAM1, KBTBD7, MECR, NGLY1, PTK2B, CENPL, SQLE, PLPBP, WDTC1, GARS1, RPS7, ELOF1,
SRPRA, AIP, TTC27, RAP2C, TAMM41, KARS1, ARSK, DHRS12, GAR1, NSMCE1, PRORP, NDOR1, FNBP4, ZFAT, SLC1A1, DUS2, BORCS8, PELO, CCDC97, MRPL21, ZNF564, TIA1, AIMP2, PAF1, IL6ST,
TOMM70, NUP98, IFI30, TOMM20, RUBCN, SFPQ, TPT1, AP1AR, TIFA, MRE11, SLC35A1, PSMD8, ZNF3, SRSF10, SPAG8, TMEM143, TOR1A, TBC1D19, MTA2, KPTN, AQR, DPH6, BORA, PTCD2, NSL1,
KXD1, MOAP1, RLF, REPIN1, RPS6, ATXN3, APEH, ZNF174, PBRM1, FGD6, SNX14, ZNF700, BCCIP, HLA-L, PYCR2, RNU4ATAC, DNAJC11, ARFGAP2, TIMM44, KIF15, LUC7L3, PPP1R8, PEMT, MCFD2, PSMB4,
ABI1, SDAD1, CEP290, COPS4, SNRPB2, TXLNG, BORCS8-MEF2B, TOMM6, AP1G1, DUSP5, TGIF2, TMEM41A, NARF, GNL3, SLC37A4, CDNF, MX2, SPATA24, RAB33B, WDR43, MIR1538, COX17, KBTBD2, NFE2L1, STAM,
BPHL, SLC35B4, CSPP1, IRF2, RTCA, FADS2, MPI, TADA3, OTULIN, C1D, IARS1, TOP3A, ANGPTL6, METTL2B, KDM3A, SVIP, SLC36A1, LETMD1, ARHGAP24, QPCTL, SPATA2, AMZ2P1, FAAH2, ARL1, BTK,
PABPC1, RAF1, COX16, APBB1IP, CALM2, CRTC2, CD58, WDR33, ARFIP2, H2AC11, ATG16L1, TPGS2, PIGU, RTN4IP1, CPSF1, TMEM183A, RHBDD1, SAT1, SLC17A9, RPS20, DEPDC1B, ITFG1, STAG3L4, CCAR2, SNX20,
GATC, MED11, ZNF484, POLD4, ZNF286A, LYSMD1, TMEM140, TIMM10B, ARHGAP30, MAEA, RIGI, ASB1, SPRYD7, SPCS2, FYRD1, IL12RB1, NOA1, NT5C3A, ECD, ZC3HAV1, TNFRSF8, YWHAE, SLC25A11, SSBP1, GTF3C6,
MRPS16, DDX18, STARD3NL, RNMT, DEDD, SF3B3, MTF2, CRTC1, POLR2L, ZNF846, CCDC88B, ENY2, GAPDH, MIR365A, HDAC1, PNN, SF1, PRMT9, MAPK8IP3, UBA52, COMMD1, PPP1R7, TTC28-AS1, VPS29, ATG16L2,
NAA20, PPM1K, TJAP1, SHQ1, PAN2, B9D1, EIF4A3, ALAS1, NUP188, KPNA5, BLCAP, TNFRSF17, AGPS, LRRC57, JPX, HAUS2, GADD45GIP1, UBB, PAFAH2, ADAM10, PRKCSH, PTPN6, RBM15B, DMAP1, TMEM106C,
THOC1, ELMOD2, ZBTB35, RPL26, ATXN7L2, NKIRAS1, SRSF3, RPS19, STK36, NDUFA6, ATRN, CLIC4, TAF11, INPP5K, NDUFA2, NCK1, RSAD1, TRIM4, ARPC1A, NDUFB5, HSPA2, LCLAT1, DPY19L4, DDX20, SCYL3,
GRIPAP1, POLR1C, INPP5B, BMS1P4, AFG2A, ACAD8, DDX19A, VPS37C, EEFSEC, ACADVL, PSMD5, NEU1, FLYWCH1, OAS3, SLC25A12, CCDC134, UTP18, BCKDHB, POMT1, PUM1, P3H1, MAP1LC3B, ARL6IP1, SNU13, MOSPD1,
IRF3, TMEM186, FAN1, MEAK7, SECISBP2, ISCU, IRF7, PALB2, THAP5, CNST, RBM34, TPCN1, ZSWIM3, ZFAND2A, EIF1AD, KDM1A, MTMR2, MRPL30, ZNF589, ZNF670, PHF21A, MZB1, NDUFS3, ARL10, DUSP10,
RPAIN, RPS15, MRPS14, ZMAT5, LRG1, GABPB1-IT1, BBS7, STAM2, HSPA9, PCCA, CPAP, FRA10AC1, IK, SAFB, NUDT18, DNAJC25-GNG10, SLC3A2, UBE2D2, TMEM43, DNAJC14, NOL9, EIF1, CHMP1B, WDR27, RBM33,
KRR1, DMXL2, U2SURP, UNC50, IDI1, RCC1, POLR2H, SRF, MLF2, TPRKB, EIF1B-AS1, PRPF3, BAG4, TAF1D, TP53TG1, SLC25A40, MRPS10, NUDT3, TRAPPC2L, RABEPK, DCTN5, DDX39A, PPIL4, ARL5B, PTPN23,
ZNF785, TMEM175, H2BC8, CYBA, UBE2W, NOP10, ENO1-AS1, ZBTB11, CPEB3, CLTB, MGAT2, ELP4, POFUT1, POLR2C, EPG5, ZBTB26, NSMAF, CCDC191, UQCRQ, RNF25, PWP1, PTMA, ABCB6, PDCD2, GBP4,
NHLRC2, NEIL2, PHOSPHO2, RPS4X, AFG3L2, SNRPD1, REL, ZNF461, ATP5ME, ABITRAM, NUP85, DDIT3, INTS13, GPATCH11, RAB40C, POLE4, SNRNP27, HPS1, OAS2, TSC22D4, WTAP, RSBN1L, PPARD, ATP6V1D, MAPK6,
NUP160, METTL1, TAF5, COASY, SPHK2, PIH1D1, RBM23, SGPL1, HERC5, KRCC1, TUT7, ZBTB5, PSPC1, TMEM106B, MRPL33, SMC5, S100PBP, CCDC167, CCDC137, CCL3, HSP90AB1, POLR1H, EMC1, EIF3I, CEP170,
XPO4, ZSCAN30, MZT1, SDHAF1, KLF6, RPL7A, NRM, DYNC2I1, FAM168B, RAB29, DEPDC5, ZNF33B, TMCO1, SLC25A20, GDAP1, OXSM, VPS53, TNKS2

Experiment (factor, cell type, genome): RELA GM18951 HG19
